Organism: Saccharomyces cerevisiae S288C
Source: Gene Ontology annotations
Aspect: molecular function
Evidence codes: IBA biological aspect of ancestor; IC inferred by curator; IDA direct assay; IEA electronic annotation; IGI genetic interaction; IMP mutant phenotype; TAS traceable author statement

Genes annotated directly (22):
- ATP2 (F1F0 ATP synthase subunit beta): enables, IMP PMID:2529856
- ATP3 (F1F0 ATP synthase subunit gamma): contributes to, IMP PMID:7929329
- ATP4 (F1F0 ATP synthase subunit 4): contributes to, IMP PMID:8068646
- PFK1 (6-phosphofructokinase subunit alpha): contributes to, IGI with PFK2 PMID:18632794
- PFK2 (6-phosphofructokinase subunit beta): contributes to, IGI with PFK2 PMID:18632794
- STV1 (H(+)-transporting V0 sector ATPase subunit a): contributes to, IGI with VPH1 PMID:7514599; IBA | enables, IEA
- VMA1 (H(+)-transporting V1 sector ATPase subunit A): enables, IC PMID:25971514; IDA PMID:8718887; IEA
- VMA10 (H(+)-transporting V1 sector ATPase subunit G): enables, TAS PMID:10224039; IC PMID:25971514; TAS PMID:9442887; IEA
- VMA11 (H(+)-transporting V0 sector ATPase subunit c'): enables, TAS PMID:10224039; IC PMID:27776355; IC PMID:29526695; TAS PMID:9442887; 1 more
- VMA13 (H(+)-transporting V1 sector ATPase subunit H): enables, TAS PMID:10224039; IC PMID:25971514; TAS PMID:9442887; IEA
- VMA16 (H(+)-transporting V0 sector ATPase subunit c''): enables, TAS PMID:10224039; IC PMID:27776355; IC PMID:29526695; TAS PMID:9442887; 1 more
- VMA2 (H(+)-transporting V1 sector ATPase subunit B): enables, IMP PMID:2141385; IC PMID:25971514; IEA
- VMA3 (H(+)-transporting V0 sector ATPase subunit c): enables, IC PMID:27776355; IC PMID:29526695; IEA
- VMA4 (H(+)-transporting V1 sector ATPase subunit E): enables, TAS PMID:10224039; IC PMID:25971514; TAS PMID:9442887; IEA; 1 more
- VMA5 (H(+)-transporting V1 sector ATPase subunit C): enables, TAS PMID:10224039; IC PMID:25971514; TAS PMID:9442887; IEA; 1 more
- VMA6 (H(+)-transporting V0 sector ATPase subunit d): contributes to, IDA PMID:8509410; IMP PMID:8509410; IBA | enables, IC PMID:27776355; IC PMID:29526695; IEA
- VMA7 (H(+)-transporting V1 sector ATPase subunit F): enables, TAS PMID:10224039; IC PMID:25971514; TAS PMID:9442887; IEA
- VMA8 (H(+)-transporting V1 sector ATPase subunit D): contributes to, IMP PMID:10801866; IBA | enables, IC PMID:25971514; IEA
- VMA9 (H(+)-transporting V0 sector ATPase subunit e): enables, IGI with UniProtKB:O15342 PMID:17350184; IGI with UniProtKB:Q8NHE4 PMID:17350184; IC PMID:27776355; IC PMID:29526695; 1 more
- VOA1 (Voa1p): enables, IC PMID:29526695
- VPH1 (H(+)-transporting V0 sector ATPase subunit a): contributes to, IDA PMID:1385813; IDA PMID:8798414; IBA | enables, IMP PMID:18632794; IC PMID:27776355; IC PMID:29526695; IEA
- YPR170W-B (uncharacterized protein): enables, IC PMID:27776355; IC PMID:29526695

Complexes and other annotated entities (2):
- Vacuolar proton translocating ATPase complex, Golgi variant: enables, IDA PMID:30910982
- Vacuolar proton translocating ATPase complex, vacuole variant: enables, IDA PMID:30910982

GO term: proton-transporting ATPase activity, rotational mechanism
Enables the transfer of protons from one side of a membrane to the other by a rotational mechanism according to the reaction: ATP + H2O + 4 H+(in) => ADP + phosphate + 5 H+(out).
Identifier: GO:0046961
Synonyms: hydrogen ion transporting ATPase activity, rotational mechanism
Parent terms: is a proton transmembrane transporter activity; is a ATPase-coupled monoatomic cation transmembrane transporter activity; is a ATPase activity, coupled to transmembrane movement of ions, rotational mechanism
